Organism: Caenorhabditis elegans
Source: WormEnrichr library Coexpression Predicted GO Molecular Function 2018
Set type: genes predicted for the term from their co-expression with genes already linked to it

Genes (150):
unc-30, twk-35, Y67D8C.9, ceh-30, unc-129, T05A7.11, goa-1, ugt-50, egl-46, F14B4.1, T04G9.4, lgl-1, sor-1, egl-44, elt-6, pros-1, cest-17, nsy-1, exc-7, hbl-1, syd-2, unc-5, twf-2, bro-1, aqp-2,
hst-3.2, ceh-37, mig-1, egl-38, F43B10.1, rabr-1, ceh-34, aat-3, dlg-1, ceh-27, ces-1, ceh-31, let-19, atf-6, hlh-15, daf-19, dyf-18, scpl-3, snf-1, lin-17, Y71F9AR.2, lim-4, exc-9, lin-39, tbb-4,
nhr-43, cwn-1, myrf-2, rhgf-2, alr-1, inx-12, his-71, T09F5.1, asd-2, C17H11.6, inx-13, ugt-57, bus-17, wts-1, ric-19, syd-9, ttx-1, unc-14, alg-1, lit-1, inx-5, mig-15, tmc-2, osg-1, rrc-1,
clhm-1, mps-2, efn-2, ldb-1, rgs-1, gldi-4, ceh-48, peb-1, mig-10, unc-53, nsy-4, ceh-20, mig-2, let-526, cfz-2, hmg-1.2, fax-1, cwn-2, nhr-25, ebax-1, mls-2, plr-1, atgp-1, ags-3, dep-1,
unc-86, mapk-15, hda-11, B0198.3, sym-2, syg-2, egl-30, hlh-6, F48F7.3, pmk-3, unc-3, unc-115, sfrp-1, ceh-22, nab-1, ptp-3, F26E4.3, lgc-27, grdn-1, rab-28, aptf-1, ttyh-1, elt-3, F47G4.4, W03F9.4,
cst-1, jmjd-3.1, cpd-2, mec-8, dma-1, dct-1, osm-5, atf-2, zfp-1, W05H12.2, unc-73, ptrn-1, dsh-1, his-41, eya-1, syd-1, pat-9, rga-2, madd-2, pha-4, daf-3, bbs-1, lgc-20, sup-12, marc-4

Gene list: RNA polymerase II regulatory region DNA binding (GO:0001012)
